# Burn Goodship syndrome

Organism: Homo sapiens
Source: Enrichr library Rare Diseases AutoRIF Gene Lists
Set type: genes associated with a disease
Resource: https://amp.pharm.mssm.edu/geneshot/

Genes (15):
ASH1L, CD46, FRY, KDM5B, KMT2B, KMT2C, KMT5B, NAV1, NUCLEOLIN, PTER, SCN1A, TFAP2A, TFAP2B, TFAP2C, UFD1
